PMC7919585 F2
Homo sapiens, Enrichr library PFOCR Pathways 2023

Study: PMC7919585
Set type: genes read from a pathway figure of a published paper
Resource: https://pfocr.wikipathways.org/

Genes (11):
ATG12, ATG5, ATG14, BAX, OPA1, HTRA2, ATG10, ATG7, PINK1, ATG3, ENDOG
